Organism: Homo sapiens
Source: Harmonizome dataset NURSA Protein Complexes
Set type: protein complex
Association: protein-protein complex associations by identification of protein in complex recovered using IP-MS
Measurement: protein complex by immuno-precipitation followed by mass spectrometry

Genes (28):
- CAD (carbamoyl-phosphate synthetase 2, aspartate transcarbamylase, and dihydroorotase)
- DCD (dermcidin)
- DDX17 (DEAD-box helicase 17)
- FADD (Fas associated via death domain)
- GNL3 (G protein nucleolar 3)
- H1-2 (H1.2 linker histone, cluster member)
- HNMT (histamine N-methyltransferase)
- HSPA1B (heat shock protein family A (Hsp70) member 1B)
- HSPA2 (heat shock protein family A (Hsp70) member 2)
- HSPA5 (heat shock protein family A (Hsp70) member 5)
- HSPA6 (heat shock protein family A (Hsp70) member 6)
- HSPA8 (heat shock protein family A (Hsp70) member 8)
- HSPB1 (heat shock protein family B (small) member 1)
- KIFC1 (kinesin family member C1)
- MATR3 (matrin 3)
- MKI67 (marker of proliferation Ki-67)
- NF1 (neurofibromin 1)
- NUMA1 (nuclear mitotic apparatus protein 1)
- PSME4 (proteasome activator subunit 4)
- RPL11 (ribosomal protein L11)
- RPL12 (ribosomal protein L12)
- RPL24 (ribosomal protein L24)
- RPL7A (ribosomal protein L7a)
- RPL8 (ribosomal protein L8)
- RPS3 (ribosomal protein S3)
- RPS8 (ribosomal protein S8)
- TOP2A (DNA topoisomerase II alpha)
- ZNF609 (zinc finger protein 609)

Gene set: BL2856 (GNL3)
